# ocular blood vessel

Organism: Danio rerio
Source: Alliance of Genome Resources curated wild-type expression
Aspect: zebrafish anatomy

Blood vessel within the eye.

Genes expressed here (3):
- gfap (glial fibrillary acidic protein): (Adult, immunohistochemistry) PMID:17937808
- igfbp7 (insulin like growth factor binding protein 7): (Pharyngula:Prim-5, RNA in situ) PMID:19542015
- st3gal4 (ST3 beta-galactoside alpha-2,3-sialyltransferase 4): (Hatching:Long-pec, RNA in situ) PMID:25534026

Further genes annotated to more specific terms (22):
- acta2 (actin alpha 2, smooth muscle)
- acvrl1 (activin A receptor like type 1)
- adamts13 (ADAM metallopeptidase with thrombospondin type 1 motif, 13)
- ccdc3b (coiled-coil domain containing 3b)
- cdh5 (cadherin 5)
- cldn5a (claudin 5a)
- cldn5b (claudin 5b)
- cyp1a (cytochrome P450, family 1, subfamily A)
- dll4 (delta like canonical Notch ligand 4)
- efnb2a (ephrin B2a)
- flt4 (fms related receptor tyrosine kinase 4)
- foxc1a (forkhead box C1a)
- hey2 (hes related family bHLH transcription factor with YRPW motif 2)
- iqgap2 (IQ motif containing GTPase activating protein 2)
- lmx1bb (LIM homeobox transcription factor 1, beta b)
- nrp2b (neuropilin 2b)
- rprma (reprimo, TP53 dependent G2 arrest mediator candidate a)
- rprmb (reprimo, TP53 dependent G2 arrest mediator candidate b)
- sod1 (superoxide dismutase 1, soluble)
- sod2 (superoxide dismutase 2, mitochondrial)
- sod3b (superoxide dismutase 3, extracellular b)
- stat1b (signal transducer and activator of transcription 1b)

Identifier: ZFA:0007057
Synonyms: eye vasculature; optic vasculature
Parent terms: is a cranial blood vessel
Child terms with annotated genes: optic artery (7); hyaloid vessel (11); inner optic circle (5); optic choroid vascular plexus (1)
